Phenotype: mesencephalic vein
Species: Danio rerio
Database: ZFIN single-gene phenotypes, by affected structure or process
Description: Paired veins that sprout from the dorsal midline junction and dive ventrally.  The mesencephalic veins are fed by the mesencephalic arteries,  after 2.5 dpf, and drain into the dorsal longitudinal vessel after 5dpf.
Identifier: ZFA:0005092
Synonyms: MsV
Parent terms: is a vein
Aspect: zebrafish anatomy

Genes whose perturbation gives this phenotype (7):
- c1ql4l (complement component 1, q subcomponent-like 4 like): (malformed) zf528Tg + MO1-c1ql4l ZDB-PUB-080610-2
- ephb4a (eph receptor B4a): (morphology) sd2Tg; y1Tg + MO3-ephb4a ZDB-PUB-180223-11; (absent) sd2Tg; y1Tg + MO3-ephb4a ZDB-PUB-180223-11
- gbf1 (golgi brefeldin A resistant guanine nucleotide exchange factor 1): (malformed) gbf1<tsu3994/tsu3994>; y1Tg ZDB-PUB-161224-23
- rnf213a (ring finger protein 213a): (angiogenic sprout morphology) rnf213a<zf1060/zf1060>; zf531Tg ZDB-PUB-160430-9
- stk25b (serine/threonine kinase 25b): (spatial pattern) s843Tg + MO3-stk25b ZDB-PUB-120105-82
- vegfaa (vascular endothelial growth factor Aa): (absent) vegfaa<zf1090/zf1090>; s843Tg ZDB-PUB-171019-22
- yap1 (Yes1 associated transcriptional regulator): (truncated) yap1<bns19/bns19>; ci1Tg ZDB-PUB-180707-1
